cation transmembrane transporter activity (GO:0008324)
Drosophila melanogaster, FlyEnrichr library GO Molecular Function 2018

Set type: genes annotated to a Gene Ontology molecular function

Genes (33):
- wtrw (water witch)
- Rh50 (Rh50)
- GlyT (Glycine transporter)
- nompC (no mechanoreceptor potential C)
- Piezo (piezo)
- Ntl (Neurotransmitter transporter-like)
- iav (inactive)
- Pzl (Piezo-like)
- trpl (transient receptor potential-like)
- bib (big brain)
- CG7255 (uncharacterized protein)
- CG5535 (uncharacterized protein)
- Porin2 (Porin2)
- Trpgamma (Transient receptor potential cation channel gamma)
- TrpA1 (Transient receptor potential cation channel A1)
- EMC5 (ER membrane protein complex subunit 5)
- slif (slimfast)
- SerT (Serotonin transporter)
- Grd (Glycine receptor)
- PMCA (plasma membrane calcium ATPase)
- NaCP60E (Na channel protein 60E)
- pyx (pyrexia)
- nrv1 (nervana 1)
- Pkd2 (Polycystic kidney disease 2)
- Ca-alpha1T (Ca[2+]-channel protein alpha[[1]] subunit T)
- unc80 (uncoordinated 80)
- nrv2 (nervana 2)
- Trpml (Transient receptor potential cation channel, mucolipin)
- CG1628 (uncharacterized protein)
- para (paralytic)
- Orct2 (Organic cation transporter 2)
- Atpalpha (Na pump alpha subunit)
- Amt (Ammonium transporter)
